Organism: Homo sapiens
Source: miEAA, miRPathDB Reactome mature

microRNAs (4):
hsa-miR-106a-5p, hsa-miR-130a-3p, hsa-miR-21-5p, hsa-miR-590-5p

microRNA set: TGFBR2 MSI Frameshift Mutants in Cancer
